Organism: Mus musculus (genes given as human orthologs)
Source: Harmonizome dataset MPO Gene-Phenotype Associations
Set type: phenotype
Association: gene-phenotype associations from phenotyping studies of knockout mice
Measurement: association by various assays depending on phenotype

Genes (26):
- CGA (glycoprotein hormones, alpha polypeptide)
- CLOCK (clock circadian regulator)
- CRTC1 (CREB regulated transcription coactivator 1)
- EGR1 (early growth response 1)
- FOXN1 (forkhead box N1)
- GHR (growth hormone receptor)
- GNRH1 (gonadotropin releasing hormone 1)
- GNRHR (gonadotropin releasing hormone receptor)
- INSM1 (INSM transcriptional repressor 1)
- IRS2 (insulin receptor substrate 2)
- KISS1 (KiSS-1 metastasis suppressor)
- KISS1R (KISS1 receptor)
- LATS1 (large tumor suppressor kinase 1)
- LHCGR (luteinizing hormone/choriogonadotropin receptor)
- LHX3 (LIM homeobox 3)
- NPEPPS (aminopeptidase puromycin sensitive)
- NR1H3 (nuclear receptor subfamily 1 group H member 3)
- NUPR1 (nuclear protein 1, transcriptional regulator)
- OTX2 (orthodenticle homeobox 2)
- PGR (progesterone receptor)
- PITX2 (paired like homeodomain 2)
- PRL (prolactin)
- PROP1 (PROP paired-like homeobox 1)
- SIRT1 (sirtuin 1)
- SOD1 (superoxide dismutase 1)
- SOX2 (SRY-box transcription factor 2)

Set: decreased luteinizing hormone level
lower than normal concentration of LH (Mammalian Phenotype Ontology, MP_0005132)
Link: http://www.informatics.jax.org/searches/Phat.cgi?id=MP:0005132
